epibranchial 5
Danio rerio, Alliance of Genome Resources curated wild-type expression

Epibranchial cartilage that is bilaterally paired and appears as a separate center of chondrification (6.2 mm) posterior to the lateral tip of epibranchial 4 and immediately anterior to the upper end of ceratobranchial 5. In the adult, epibranchial 5 persists as a small, cartilaginous rod extending from the cartilaginous junction of the posterodorsal tip of the uncinate process of epibranchial 4 and tip of ceratobranchial 5, to the cartilaginous junction of ceratobranchial 4 and epibranchial 4.

Identifier: ZFA:0001244
Synonyms: interbranchial IV
Parent terms: is a epibranchial cartilage; part of pharyngeal arch 7 skeleton
Aspect: zebrafish anatomy

Genes expressed here (2):
- dlx3b (distal-less homeobox 3b): (Larval:Day 6, RNA in situ) PMID:16534783; (Larval:Day 5, RNA in situ) PMID:16534783; 2 more
- dlx4b (distal-less homeobox 4b): (Larval:Protruding-mouth, RNA in situ) PMID:16534783; (Larval:Day 4, RNA in situ) PMID:16534783
